Relations of Homo sapiens LYPD3 in MSigDB transcription factor motif sets, through Pathway Commons

LYPD3 has its expression controlled by CREB1; SP1; ZEB1.